# GO0030148 sphingolipid biosynthetic process

Organism: Homo sapiens
Source: miEAA, miRWalk GO mature

microRNAs (53):
hsa-let-7a-5p, hsa-let-7b-5p, hsa-miR-1-3p, hsa-miR-101-3p, hsa-miR-107, hsa-miR-122-5p, hsa-miR-1226-3p, hsa-miR-124-3p, hsa-miR-125b-5p, hsa-miR-128-3p, hsa-miR-130b-3p, hsa-miR-133a-3p, hsa-miR-149-5p, hsa-miR-155-5p, hsa-miR-16-5p, hsa-miR-17-5p, hsa-miR-186-5p, hsa-miR-192-5p, hsa-miR-19b-3p, hsa-miR-20a-5p, hsa-miR-21-5p, hsa-miR-215-5p, hsa-miR-22-3p, hsa-miR-221-3p, hsa-miR-222-3p,
hsa-miR-26b-5p, hsa-miR-30a-5p, hsa-miR-30b-5p, hsa-miR-331-3p, hsa-miR-335-5p, hsa-miR-339-5p, hsa-miR-33a-5p, hsa-miR-342-3p, hsa-miR-34a-5p, hsa-miR-374b-5p, hsa-miR-375-3p, hsa-miR-421, hsa-miR-423-3p, hsa-miR-454-3p, hsa-miR-455-3p, hsa-miR-484, hsa-miR-505-5p, hsa-miR-615-3p, hsa-miR-625-5p, hsa-miR-652-3p, hsa-miR-7-5p, hsa-miR-744-5p, hsa-miR-877-3p, hsa-miR-9-5p, hsa-miR-92a-3p,
hsa-miR-93-5p, hsa-miR-98-5p, hsa-miR-99a-5p
